SAQUINAVIR MESYLATE
Homo sapiens, DGIdb

Targets (9):
- ATXN2 (ataxin 2): DTC
- RXRA (retinoid X receptor alpha): DTC
- ERVW-4 (endogenous retrovirus group W member 4): inhibitor; ChEMBL
- CYP3A4 (cytochrome P450 family 3 subfamily A member 4): DTC
- NFE2L2 (NFE2 like bZIP transcription factor 2): DTC
- KCNH2 (potassium voltage-gated channel subfamily H member 2): DTC
- ABCC1 (ATP binding cassette subfamily C member 1 (ABCC1 blood group)): NCI
- NR1H4 (nuclear receptor subfamily 1 group H member 4): DTC
- AR (androgen receptor): DTC
